autosomal recessive limb-girdle muscular dystrophy type 2G
Xenopus laevis, Alliance of Genome Resources disease annotations

An autosomal recessive limb-girdle muscular dystrophy that has material basis in mutation in the gene encoding telethonin (TCAP).

Identifier: DOID:0110281
Synonyms: LGMD2G; limb-girdle muscular dystrophy due to telethonin deficiency; muscular dystrophy, limb-girdle, type 2G
Parent terms: is a autosomal recessive limb-girdle muscular dystrophy
Evidence codes: IEA electronic annotation

Associated genes (2):
- tcap.L (titin-cap L homeolog): implicated via orthology, IEA based on TCAP (Hsa)
- tcap.S (titin-cap S homeolog): implicated via orthology, IEA based on TCAP (Hsa)
